Organism: Drosophila melanogaster
Source: TransmiR v3, ChIP-seq

Level 1: binding at a predicted promoter (176):
dme-mir-124, dme-mir-275, dme-mir-3641, dme-mir-4942, dme-mir-995, dme-mir-1001, dme-mir-284, dme-mir-4913, dme-mir-4940, dme-mir-8, dme-mir-11182, dme-mir-4911, dme-mir-998, dme-mir-994, dme-mir-970, dme-mir-2281, dme-mir-4962, dme-mir-4912, dme-mir-4951, dme-mir-4953, dme-mir-4954, dme-mir-1003, dme-mir-2498, dme-mir-996, dme-mir-276a,
dme-mir-987, dme-mir-4987, dme-mir-4960, dme-mir-4970, dme-mir-9377, dme-mir-9374, dme-mir-281-2, dme-mir-2493, dme-mir-988, dme-mir-13b-1, dme-mir-92a, dme-mir-2b-2, dme-mir-973, dme-mir-281-1, dme-mir-9a, dme-mir-4967, dme-mir-9378, dme-mir-9b, dme-mir-10404, dme-mir-iab-8, dme-mir-2a-1, dme-mir-4952, dme-mir-4955, dme-mir-4973, dme-mir-980,
dme-let-7, dme-mir-9373, dme-mir-34, dme-mir-4943, dme-mir-4948, dme-mir-276b, dme-mir-2495, dme-mir-2283, dme-mir-9370, dme-mir-12, dme-mir-1012, dme-mir-282, dme-mir-966, dme-mir-4941, dme-mir-305, dme-mir-4981, dme-mir-2494, dme-mir-967, dme-mir-974, dme-mir-1004, dme-mir-318, dme-mir-9382, dme-mir-1010, dme-mir-2c, dme-mir-2491,
dme-mir-927, dme-mir-1017, dme-mir-313, dme-mir-1009, dme-mir-2280, dme-mir-308, dme-mir-4968, dme-mir-4944, dme-mir-4980, dme-mir-1016, dme-mir-9c, dme-mir-4978, dme-mir-985, dme-mir-4964, dme-mir-4985, dme-mir-2279, dme-mir-307a, dme-mir-4975, dme-mir-315, dme-mir-1005, dme-mir-306, dme-mir-13b-2, dme-mir-278, dme-mir-2497, dme-mir-3645,
dme-mir-303, dme-mir-4974, dme-mir-4972, dme-mir-79, dme-mir-986, dme-mir-993, dme-mir-13a, dme-mir-9371, dme-mir-1006, dme-mir-9384, dme-mir-4984, dme-mir-304, dme-mir-2489, dme-mir-4946, dme-mir-283, dme-mir-263a, dme-mir-277, dme-bantam, dme-mir-9372, dme-mir-100, dme-mir-193, dme-mir-9379, dme-mir-184, dme-mir-991, dme-mir-125,
dme-mir-92b, dme-mir-2a-2, dme-mir-982, dme-mir-280, dme-mir-4949, dme-mir-997, dme-mir-1015, dme-mir-4971, dme-mir-10, dme-mir-2b-1, dme-mir-14, dme-mir-312, dme-mir-11, dme-mir-992, dme-mir-4977, dme-mir-311, dme-mir-999, dme-mir-4957, dme-mir-4956, dme-mir-9380, dme-mir-965, dme-mir-4965, dme-mir-279, dme-mir-1000, dme-mir-3643,
dme-mir-7, dme-mir-3644, dme-mir-287, dme-mir-3642, dme-mir-33, dme-mir-2282, dme-mir-4982, dme-mir-971, dme-mir-310, dme-mir-4918, dme-mir-4914, dme-mir-2492, dme-mir-317, dme-mir-9369, dme-mir-4915, dme-mir-4910, dme-mir-1013, dme-mir-972, dme-mir-4958, dme-mir-4969, dme-mir-2500, dme-mir-4961, dme-mir-31b, dme-mir-929, dme-mir-iab-4,
dme-mir-190

Transcription factor: crol (crooked legs)
